# inositol phosphate metabolic process

Organism: Rattus norvegicus
Source: Gene Ontology annotations
Aspect: biological process
Evidence codes: IDA direct assay; IEA electronic annotation; IEP expression pattern; IMP mutant phenotype; ISO sequence orthology; ISS sequence or structural similarity

The chemical reactions and pathways involving inositol phosphate, 1,2,3,4,5,6-cyclohexanehexol, with one or more phosphate groups attached.

Genes annotated directly (6):
- Galr2 (galanin receptor 2): involved in, IDA PMID:9427506
- Grk3 (G protein-coupled receptor kinase 3): involved in, IMP PMID:17573483
- Htr2b (5-hydroxytryptamine receptor 2B): involved in, IEP PMID:1331748
- Inpp5a (inositol polyphosphate-5-phosphatase A): involved in, IEA; ISO
- Ip6k2 (inositol hexakisphosphate kinase 2): involved in, ISS; ISO
- Plek (pleckstrin): involved in, IEA; ISO

Further genes annotated to more specific terms (24):
- Inppl1 (inositol polyphosphate phosphatase-like 1)
- Ip6k1 (inositol hexakisphosphate kinase 1)
- Ip6k3 (inositol hexakisphosphate kinase 3)
- Ipmk (inositol polyphosphate multikinase)
- Ippk (inositol-pentakisphosphate 2-kinase)
- Itpk1 (inositol-tetrakisphosphate 1-kinase)
- Itpka (inositol-trisphosphate 3-kinase A)
- Itpkb (inositol-trisphosphate 3-kinase B)
- Itpkc (inositol-trisphosphate 3-kinase C)
- LOC134484128 (diphosphoinositol polyphosphate phosphohydrolase 3-alpha)
- Ntsr1 (neurotensin receptor 1)
- Nudt11 (nudix hydrolase 11)
- Nudt3 (nudix hydrolase 3)
- Nudt4 (nudix hydrolase 4)
- Plcb1 (phospholipase C beta 1)
- Plcb3 (phospholipase C beta 3)
- Plcg1 (phospholipase C, gamma 1)
- Plcg2 (phospholipase C, gamma 2)
- Ppip5k1 (diphosphoinositol pentakisphosphate kinase 1)
- Ptafr (platelet-activating factor receptor)
- Pten (phosphatase and tensin homolog)
- Scp2 (sterol carrier protein 2)
- Synj1 (synaptojanin 1)
- Synj2 (synaptojanin 2)

Identifier: GO:0043647
Synonyms: inositol phosphate metabolism
Parent terms: is a organophosphate metabolic process; is a polyol metabolic process
Child terms with annotated genes: inositol trisphosphate metabolic process (11); inositol phosphate biosynthetic process (13); diphosphoinositol polyphosphate metabolic process (4); inositol phosphate catabolic process (7)
